Curated Gene Ontology annotations of one organism
Evidence codes: ISS sequence or structural similarity

plastid (cellular component, GO:0009536)
- matK (Maturase): located in, ISS PMID:10588717

Organism: Oryza eichingeri
